microRNA set: SUPV3L1
Species: Homo sapiens
Database: miEAA, NPInter precursor

microRNAs (3):
hsa-mir-320a hsa-mir-411 hsa-mir-32
